Structure: epithelium of ductus deferens
Species: Mus musculus
Database: Alliance of Genome Resources curated wild-type expression
Identifier: EMAPA:29274
Parent terms: is a male reproductive system epithelium; part of ductus deferens
Aspect: anatomical structure

Genes expressed here (23):
- Abhd2 (abhydrolase domain containing 2): (TS28, knock-in reporter) PMID:15721306
- Baz2a (bromodomain adjacent to zinc finger domain, 2A): (TS25, RNA in situ)
- Brd2 (bromodomain containing 2): (TS28, RNA in situ) PMID:9811568
- Cd24a (CD24a antigen): (TS25, RNA in situ)
- Cdh1 (cadherin 1): (TS25, RNA in situ); (TS25, immunohistochemistry) PMID:25968320
- Dnmt1 (DNA methyltransferase 1): (TS25, RNA in situ)
- Dnmt3a (DNA methyltransferase 3A): (TS25, RNA in situ)
- Eaf2 (ELL associated factor 2): (TS25, RNA in situ)
- Etv1 (ets variant 1): (TS25, RNA in situ)
- Fgf9 (fibroblast growth factor 9): (TS25, RNA in situ)
- Gata2 (GATA binding protein 2): (TS25, RNA in situ)
- Gba1 (glucosylceramidase beta 1): (TS28, RNA in situ) PMID:11749048
- Ilf3 (interleukin enhancer binding factor 3): (TS25, RNA in situ)
- Itga6 (integrin alpha 6): (TS25, RNA in situ)
- Kdm1a (lysine (K)-specific demethylase 1A): (TS24, RNA in situ); (TS28, RNA in situ); 2 more
- Krt7 (keratin 7): (TS25, RNA in situ)
- Lhfpl2 (lipoma HMGIC fusion partner-like 2): (TS28, immunohistochemistry) PMID:26964900
- Mif (macrophage migration inhibitory factor (glycosylation-inhibiting factor)): (TS25, RNA in situ)
- Pelo (pelota mRNA surveillance and ribosome rescue factor): (TS25, RNA in situ)
- Ptk2 (PTK2 protein tyrosine kinase 2): (TS25, RNA in situ)
- Rac1 (Rac family small GTPase 1): (TS25, RNA in situ)
- Tbx3 (T-box 3): (TS28, RNA in situ) PMID:22223620
- Wnt7a (WNT family member 7A): (TS25, RNA in situ); (TS25, RNA in situ) PMID:21905163
